Set: lrp2
Organism: Homo sapiens
Source: Harmonizome dataset GeneRIF Biological Term Annotations
Set type: biological term
Association: gene-biological term associations from literature-supported statements describing functions of genes
Measurement: association by literature curation
low density lipoprotein receptor-related protein 2. The protein encoded by this gene, low density lipoprotein-related protein 2 (LRP2) or megalin, is a multi-ligand endocytic receptor that is expressed in many different tissues but primarily in absorptive epithilial tissues such as the kidney. This glycoprotein has a large amino-terminal extracellular domain, a single transmembrane domain, and a short carboxy-terminal cytoplasmic tail. The extracellular ligand-binding-domains bind diverse macromolecules including albumin, apolipoproteins B and E, and lipoprotein lipase. The LRP2 protein is critical for the reuptake of numerous ligands, including lipoproteins, sterols, vitamin-binding proteins, and hormones. This protein also has a role in cell-signaling; extracellular ligands include parathyroid horomones and the morphogen sonic hedgehog while cytosolic ligands include MAP kinase scaffold proteins and JNK interacting proteins. Recycling of this membrane receptor is regulated by phosphorylation of its cytoplasmic domain. Mutations in this gene cause Donnai-Barrow syndrome (DBS) and facio-oculoacoustico-renal syndrome (FOAR).[provided by RefSeq, Aug 2009] (NCBI Entrez Gene Database, 4036)

Genes (6):
- CYP24A1 (cytochrome P450 family 24 subfamily A member 1)
- CYP2R1 (cytochrome P450 family 2 subfamily R member 1)
- HPX (hemopexin)
- LRP2 (LDL receptor related protein 2)
- RXRA (retinoid X receptor alpha)
- TFF3 (trefoil factor 3)
